amide transport (GO:0042886)
Caenorhabditis elegans, WormEnrichr library Coexpression Predicted GO Biological Process 2018

Set type: genes predicted for the term from their co-expression with genes already linked to it

Genes (99):
acl-9, air-1, ari-1.2, arv-1, bath-41, bath-42, bir-1, blos-4, bud-31, C04B4.2, ccz-1, cdc-7, ced-2, cfim-1, cic-1, cks-1, cpsf-4, cutc-1, cyb-2.1, cyb-2.2, cyn-10, cyy-1, dhfr-1, dscc-1, dvc-1,
exos-4.1, F22B5.10, F44B9.8, fem-3, fsn-1, gfl-1, hsb-1, idi-1, kbp-2, lcmt-1, let-49, lin-54, lsm-1, lsm-3, mdt-10, mdt-18, mei-1, mel-26, memb-1, mex-6, mif-3, mig-32, mrg-1, mvb-12, mys-1,
nfyc-1, npp-18, nyn-2, pal-1, pbs-7, pen-2, phip-1, pie-1, pmlr-1, pos-1, pqn-51, prel-1, psf-1, puf-6, R08D7.5, rab-21, rad-51, ran-1, rbm-22, rfc-3, rpn-3, rpn-7, rsp-4, rsp-6, sam-4,
sand-1, sftb-6, snap-1, spcs-2, spn-4, ssup-72, sut-6, swt-4, T03F1.12, T07F8.4, taf-10, taf-11.3, tbp-1, tsp-12, ubc-9, ubh-2, usp-46, vps-39, W09G3.8, Y57G11C.33, zhit-1, zipt-1, zipt-11, ztf-8
